Compound: WAY-344131
Species: Homo sapiens
Database: Probes & Drugs

Targets (7):
- ALDH1A1 (aldehyde dehydrogenase 1 family member A1): biochemical pActivity 4.4
- FFP: biochemical pActivity 4.5
- HTT (huntingtin): biochemical pActivity 4.85
- MAPT (microtubule associated protein tau): biochemical pActivity 4.75
- NPSR1 (neuropeptide S receptor 1): biochemical pActivity 4.9
- OPRK1 (opioid receptor kappa 1): biochemical pActivity 5.85
- RORC (RAR related orphan receptor C): biochemical pActivity 4.95
